# MHHCALL3

Organism: Homo sapiens
Source: Harmonizome dataset CCLE Cell Line Gene Mutation Profiles
Set type: cell line
Association: gene-cell line associations by mutation of gene in cell line
Measurement: gene mutation by hybrid capture sequencing

disease: leukemia, acute lymphoblastic pre-B cell (Cell Line Ontology, CLO_0007716)

Genes (83):
- AAK1 (AP2 associated kinase 1)
- ACACA (acetyl-CoA carboxylase alpha)
- ADAM28 (ADAM metallopeptidase domain 28)
- ADGRG4 (adhesion G protein-coupled receptor G4)
- AKAP12 (A-kinase anchoring protein 12)
- ARHGEF7 (Rho guanine nucleotide exchange factor 7)
- ATP11A (ATPase phospholipid transporting 11A)
- BLM (BLM RecQ like helicase)
- BMP4 (bone morphogenetic protein 4)
- CASP1 (caspase 1)
- CDH2 (cadherin 2)
- CDK18 (cyclin dependent kinase 18)
- CEP43 (centrosomal protein 43)
- CLTCL1 (clathrin heavy chain like 1)
- COL18A1 (collagen type XVIII alpha 1 chain)
- COQ8A (coenzyme Q8A)
- CXCL12 (C-X-C motif chemokine ligand 12)
- DACH1 (dachshund family transcription factor 1)
- DMPK (DM1 protein kinase)
- DOCK3 (dedicator of cytokinesis 3)
- EDN1 (endothelin 1)
- EIF4B (eukaryotic translation initiation factor 4B)
- EIF4E (eukaryotic translation initiation factor 4E)
- EIF4EBP1 (eukaryotic translation initiation factor 4E binding protein 1)
- EIF4G1 (eukaryotic translation initiation factor 4 gamma 1)
- ELAVL1 (ELAV like RNA binding protein 1)
- EPHA3 (EPH receptor A3)
- EPHA6 (EPH receptor A6)
- EPS15 (epidermal growth factor receptor pathway substrate 15)
- ETV1 (ETS variant transcription factor 1)
- FGFR3 (fibroblast growth factor receptor 3)
- FLI1 (Fli-1 proto-oncogene, ETS transcription factor)
- FLT4 (fms related receptor tyrosine kinase 4)
- FN1 (fibronectin 1)
- GRIA3 (glutamate ionotropic receptor AMPA type subunit 3)
- GSK3B (glycogen synthase kinase 3 beta)
- GUCY2C (guanylate cyclase 2C)
- HIF1A (hypoxia inducible factor 1 subunit alpha)
- IGF1R (insulin like growth factor 1 receptor)
- ILK (integrin linked kinase)
- ITIH6 (inter-alpha-trypsin inhibitor heavy chain family member 6)
- ITPR2 (inositol 1,4,5-trisphosphate receptor type 2)
- LDLR (low density lipoprotein receptor)
- LIFR (LIF receptor subunit alpha)
- LMNB1 (lamin B1)
- MAF (MAF bZIP transcription factor)
- MAML3 (mastermind like transcriptional coactivator 3)
- MAP3K1 (mitogen-activated protein kinase kinase kinase 1)
- MAPK14 (mitogen-activated protein kinase 14)
- MAPKAPK3 (MAPK activated protein kinase 3)
- NCAM1 (neural cell adhesion molecule 1)
- NEK3 (NIMA related kinase 3)
- NPM1 (nucleophosmin 1)
- NPR1 (natriuretic peptide receptor 1)
- NR1H2 (nuclear receptor subfamily 1 group H member 2)
- PAX3 (paired box 3)
- PCSK7 (proprotein convertase subtilisin/kexin type 7)
- PDE4DIP (phosphodiesterase 4D interacting protein)
- PDGFRA (platelet derived growth factor receptor alpha)
- PGGT1B (protein geranylgeranyltransferase type I subunit beta)
- PGR (progesterone receptor)
- PIK3C2G (phosphatidylinositol-4-phosphate 3-kinase catalytic subunit type 2 gamma)
- PMS1 (PMS1 homolog 1, mismatch repair system component)
- PPP3R1 (protein phosphatase 3 regulatory subunit B, alpha)
- PRKAA2 (protein kinase AMP-activated catalytic subunit alpha 2)
- PRKCA (protein kinase C alpha)
- PRKDC (protein kinase, DNA-activated, catalytic subunit)
- RAD21 (RAD21 cohesin complex component)
- RAPGEF2 (Rap guanine nucleotide exchange factor 2)
- RECQL4 (RecQ like helicase 4)
- RPS6KA5 (ribosomal protein S6 kinase A5)
- RPS6KL1 (ribosomal protein S6 kinase like 1)
- SHH (sonic hedgehog signaling molecule)
- SMARCA4 (SWI/SNF related BAF chromatin remodeling complex subunit ATPase 4)
- STK31 (serine/threonine kinase 31)
- TCF12 (transcription factor 12)
- TCF21 (transcription factor 21)
- TEC (tec protein tyrosine kinase)
- TLK1 (tousled like kinase 1)
- TMEM123 (transmembrane protein 123)
- TNRC6B (trinucleotide repeat containing adaptor 6B)
- TRIM33 (tripartite motif containing 33)
- VEGFC (vascular endothelial growth factor C)
